regulation of isotype switching
Homo sapiens, miEAA, miRPathDB GO Biological process mature

microRNAs (4):
- hsa-miR-145-5p
- hsa-miR-187-3p
- hsa-miR-21-5p
- hsa-miR-503-3p
